# increased mean corpuscular volume

Organism: Rattus norvegicus
Source: Rat Genome Database, Mammalian Phenotype annotations

greater than the average amount of space occupied by each red blood cell, calculated from the hematocrit and red cell count, in erythrocyte indices

Genes whose perturbation gives this phenotype (1):
- Ahr (aryl hydrocarbon receptor): PMID:23859880

Identifier: MP:0002590
Synonyms: high MCV; high mean corpuscular volume; increased MCV
Parent terms: is a abnormal mean corpuscular volume
